Organism: Homo sapiens
Source: Enrichr library Rummagene kinases
Set type: gene sets mined from supplementary tables of open-access papers
Resource: https://rummagene.com/

Genes (23):
CHID1 SNAPIN AIF1L FARSB TMOD3 CWC15 SDHAF2 IER3IP1 FBXW5 SINHCAF NSUN2 GLS SSU72 EGLN1 GRB2 FUNDC2 CMTM6 GUCD1 EML4 CD99L2 PDZD11 WBP1 XPO5

Gene list: PMC3470785-NIHMS377161-supplement-12.pdf-477-SCYL1 SCYL1
Study: PMC3470785
